Organism: Homo sapiens
Source: Probes & Drugs

Targets (10):
- ALK (ALK receptor tyrosine kinase): biochemical pActivity 9.0; cellular pActivity 8.4
- AXL (AXL receptor tyrosine kinase): biochemical pActivity 7.54
- FLT3 (fms related receptor tyrosine kinase 3): biochemical pActivity 7.38
- INSR (insulin receptor): cellular pActivity 6.64
- IRAK1 (interleukin 1 receptor associated kinase 1): biochemical pActivity 8.24
- LCK (LCK proto-oncogene, Src family tyrosine kinase): biochemical pActivity 7.55
- LTK (leukocyte receptor tyrosine kinase): biochemical pActivity 8.6
- MAP4K2 (mitogen-activated protein kinase kinase kinase kinase 2): biochemical pActivity 7.96
- MERTK (MER proto-oncogene, tyrosine kinase): biochemical pActivity 7.75
- NTRK1 (neurotrophic receptor tyrosine kinase 1): biochemical pActivity 8.64

Compound: Belizatinib
